# floor plate development

Organism: Gallus gallus
Source: Gene Ontology annotations
Aspect: biological process
Evidence codes: IEA electronic annotation

The progression of the floor plate over time from its initial formation until its mature state.

Genes annotated directly (2):
- FOXB1 (forkhead box B1): involved in, IEA
- COBL (cordon-bleu WH2 repeat protein): involved in, IEA

Further genes annotated to more specific terms (1):
SHH

Identifier: GO:0033504
Parent terms: is a animal gross anatomical part developmental process; part of neural tube development
Child terms with annotated genes: floor plate morphogenesis (1)
